Set: Positive Regulation of Cytokine Production Involved in Inflammatory Response (GO:1900017)
Species: Homo sapiens
Database: Enrichr library GO Biological Process 2026
Set type: genes annotated to a Gene Ontology biological process
Resource: http://www.geneontology.org/

Genes (30):
APPL1, CARD9, CD6, CLEC7A, GBP5, HIF1A, IL17A, IL17D, IL17RA, IL17RB, IL17RC, IL17RE, IL17REL, IL1RAP, IL36A, IL36B, IL36G, IL36R, IL6, IRF3, MAPK9, MYD88, NOD2, RELA, STAT3,
TICAM1, TLR4, TLR6, TNF, XBP1
